Organism: Homo sapiens
Source: Harmonizome dataset GeneRIF Biological Term Annotations
Set type: biological term
Association: gene-biological term associations from literature-supported statements describing functions of genes
Measurement: association by literature curation

Genes (647):
HEXD, PRKCA, SLC17A8, UCHL1, GJB4, CSF2, ENO2, BACE1, YBX2, CRP, COL11A2, EEA1, GRXCR1, CST3, ABCC8, ZNF385D, TMPRSS3, APOC1, VEGFA, HTR2A, IGFBP1, NOTCH1, AGER, OTOF, CDC20,
IDH1, TARBP2, TSPO, PRNP, SPATA2, DDAH2, ADCY5, FGF10, CFTR, SOD1, MAPK3, SNRNP70, SLC12A6, OXT, TLR7, GAD2, HAVCR2, PMP22, BRAF, MT-ND4, MT-CO2, STAT5A, SOD2, THRB, CXCL13,
C5, CLCNKA, RIGI, CORIN, LHX3, FABP2, CASP3, KIF5A, VHL, RAD50, FHL2, RALBP1, SCN1A, MT-ND1, MAT1A, MYO5B, POU3F4, OTOA, ANK3, PTEN, IFNG, TGFB1, FCRL3, INHBB, MTHFR,
APBB2, BCHE, RPS6KA3, NPPB, CASP1, OPTN, ADH1B, NFKB1, UBQLN1, KCNJ11, DPAGT1, SKI, MIR21, ITPR1, FSHR, UCP2, PADI4, MYO6, SETBP1, OGG1, TNFRSF1A, YAP1, ZBTB7B, CCNE1, NEK9,
S100B, NAT2, AKR1B1, DFNB45, CDKN2A, PFN1, MRE11, POLE, AR, SLC31A1, DICER1, APOB, IL12RB1, ITGA3, TECTA, HMGB1, F2, QARS, NCK1, CRX, ADIPOQ, EIF2AK4, DAZ3, NR5A1, ACKR2,
MSLN, CHMP3, PITX3, GSTM1, SLC6A4, ITM2B, FOXO3, ARID1B, ACTG1, H4C16, GPX3, IL1RAPL1, CAMK2N2, TG, CDKN1B, MTR, PRKN, CLCN7, GHSR, DOCK4, ANXA5, PECAM1, ERBB2, CA2, F10,
GATA3, PROS1, MSH6, DDX20, NR2F1, ICOS, TWIST1, C5AR1, MIR192, RETN, CD28, ARL6, LEPR, TIGAR, CASQ1, AKT1, HMGA1, GRK1, CFI, TGM2, PANK2, MAPT, NPFF, DRD2, ATM,
FKBP6, CSF3R, GRM7, IL7, GSDME, SCNN1A, CLCNKB, TCF7L2, CNTNAP2, TLR9, SLC19A1, SEMA3A, TXNIP, SMPX, PTS, IAPP, TTN, KARS1, MAP2, BECN1, FLG, TRH, FTO, MICB, SCN5A,
RUNX1, DAPK1, FSHB, JARID2, CYP2E1, ESR2, CCL19, MECP2, TCF4, HYCC1, RAB27A, VCP, LRTOMT, PGM1, PON1, TFAM, MPO, ANPEP, CREB1, MFGE8, ACE, PGM3, PSEN1, SPART, MT-TS2,
VPS13C, PRKG1, IL7R, GALT, C3, ERCC4, INSR, GSK3B, RAB7A, MAPK14, TPH2, PRND, GJB6, SLC26A4, WWC1, PTCH1, ADORA2A, BCL2L11, FOXO1, FMR1, ATXN1, FADD, GCKR, DAZ2, INSL3,
LRP1, PTPRN2, PLAU, DNM2, RUNX2, BID, RNASEL, MYC, S1PR2, TSHR, DUX4L1, GBA1, CXCL12, AGT, AIFM1, SLC26A5, SLC4A11, NR4A2, XBP1, BDNF, CMIP, PER3, NCS1, RHOB, ZC4H2,
CCR7, KLK1, CLOCK, NME1, BMP4, MLH1, F3, HSPD1, COMT, APOA4, DLG4, SERPINE1, TLR4, SYNPR, DKC1, COL9A3, STRC, YWHAE, POLG, KNL1, KCNIP3, GNAS, PSEN2, EGFR, NGFR,
CACNA1C, DIO2, SET, PCDH19, CSF1, MSH3, SKP2, FABP3, FASN, PJVK, MIR221, GLRA1, IDO1, AFP, AMY1A, ABCA1, OFD1, ASMT, DFNA24, MYH14, DAZ4, CHRNA7, TNFRSF1B, SLC17A1, XIAP,
HSD11B2, PDCD1, SRD5A2, GJC2, BCR, TSSK6, CABP2, MT-ATP6, PROCR, GJB3, PPARG, NTRK2, GSTT1, BMAL1, PARK7, NPR1, DDAH1, MTRNR2L1, TAC3, IGF1R, ERCC3, STRA8, SORL1, CLU, IL12B,
TACR3, C9orf72, TP53, CR1, LEPQTL1, SIX1, NR3C1, EYA4, IL17A, DRD3, NEU4, TACR1, FGFR1, POU4F3, SIM1, NUP214, FGFR2, TBC1D24, GJC3, AVPR1A, KCNA3, TLR3, ANKRD11, NBN, ACSL4,
CCDC6, IL12A, IKZF3, FOXP2, CPB2, MBD5, CLDN11, KLRK1, TGFB2, STXBP1, NDUFV2, MMP9, MARVELD2, NUP62, BMP2, CD163, CAV1, DAOA, TPMT, ERCC2, DMD, CD40, CDK2, TP73, CTSB,
RSPO1, COCH, CHGA, PIR, WFS1, DKK3, GJB2, SPG11, CXCR1, SNCA, CD40LG, C9, RABAC1, MYBPC3, IL1B, SIGMAR1, FGF23, KCNJ8, ATL1, SGCE, SREBF2, SCN1B, DLG3, SLC6A3, ARFIP2,
TNNI3, CREBBP, MRC1, CD274, MIR155, PTPRD, MYO7A, CD27, AQP4, DBN1, CCN1, SOD3, HNF4A, HMOX1, CYBB, CD4, MID1, HTR1A, LEP, PTX3, NCAM1, SYNJ1, GRIA3, CLSTN2, XPA,
MIF, MBL2, RAB5A, CCNA1, CFH, NOS3, PRKAG2, OPRD1, CXCL10, DAZ1, IRS1, HTT, DHODH, MIR196A2, GBA2, PARP1, STAT1, CAST, ASPM, BRCA1, IL6, LIFR, APOM, H2BW1, PPARA,
CASP6, ESRRB, ATXN3, GRN, LMNA, KCNH2, HNRNPA1, BLVRA, DARS2, LRRK2, DTNBP1, IL15, PLAUR, RECQL5, DMPK, MFN2, APP, FBXO28, LCN2, SHOX, BCL2, TARDBP, TIMP2, ADORA2B, CDH2,
MBP, SLC12A5, IGF1, RNASET2, KCNQ4, F5, ALB, RNASE3, IFNA1, MSX1, CASR, CDKN1A, MAPK1, APOA1, OLR1, MICA, ESR1, AZF1, BAX, SLI1, GJB1, MAGI2, CYP1A2, DYX8, CLSTN1,
NOTCH3, ARHGAP22, NEWENTRY, CCL7, E2F1, RET, OPRM1, CNR1, AVP, PPP5C, DFNB55, PTPRQ, CCKAR, PLAT, CHFR, IL18, CCL2, NPM1, PRKCQ, ATP2C2, SPAST, NPC2, ATP7B, HSPA8, CLDN19,
LRP8, RAB4A, APCS, LIPC, MTOR, FOXP1, NPC1L1, GDF2, AURKB, TET2, ABCB1, HGF, NCF1, HIF1A, PGAP3, NGF, BRCA2, GH1, XRCC4, CTSL, FCGR3A, TIMP3, HSPA1A, SCARB1, RBP4,
TMEM106B, FA2H, ILDR1, CPLX2, SLC5A7, RB1, ABCG1, FCGR2A, CDKL5, PTPA, ENPP1, OLFM4, SLC1A2, CYBA, PHKA1, SLC7A1, SDHC, DDR2, ENDOG, DNAJB1P1, GRHL2, PRRG2, RAB39B, PER1, GALE,
ABCA3, APOE, GCLM, FUT4, IL10, ZNF778, SERPINA3, HFE, YBX1, ATP7A, CD80, SOCS3, SMARCAL1, TUFM, FGD4, DRD1, MYH9, FGFR3, EDN1, TP63, ABAT, NOD2, CYP3A4, DAPK3, NPHS2,
IKBKG, RPL11, NRXN1, KCNJ10, ADRA2B, H2AX, KLF7, BUB1B, AMH, HSPB2, STH, EPS15, SCARB2, GHRL, GPHN, VWF, GIPR, ANOS1, IGFBP4, VSNL1, PRPS1, TNF

Set: impairment
